Relations of Homo sapiens CNKSR1 in curated interaction databases, through Pathway Commons

CNKSR1 interacts with ARHGEF1 (BIND/HPRD) [PMID 15753034]; ASPM (IntAct/BioGRID) [PMID 28514442, 33961781]; BRAP (HPRD) [PMID 14724641]; BRCA2 (IntAct/BioGRID) [PMID 28514442, 33961781]; BTN2A2 (HPRD) [PMID 16314523]; CADM4 (HPRD) [PMID 16825666]; CYTH1 (IntAct/BioGRID) [PMID 28514442, 32296183, 33961781]; CYTH2 (IntAct/BioGRID) [PMID 28514442, 32296183, 33961781]; CYTH3 (IntAct/BioGRID/HPRD) [PMID 16189514, 25416956, 28514442, 32296183, 33961781]; CYTH4 (IntAct/BioGRID) [PMID 25416956, 31515488, 32296183]; DSCR9 (IntAct) [PMID 35914814]; DUSP10 (BioGRID) [PMID 34187934]; DUSP7 (BioGRID) [PMID 34187934]; ENPP3 (BioGRID) [PMID 34187934]; G6PC3 (BioGRID) [PMID 34187934]; GALC (BioGRID) [PMID 33961781]; HAUS5 (IntAct/BioGRID) [PMID 28514442, 33961781]; ILKAP (BioGRID) [PMID 34187934]; MAP2K2 (HPRD) [PMID 9427625]; MAP2K7 (BIND/HPRD) [PMID 15753034]; MAP3K10 (BIND/HPRD) [PMID 15753034]; NR3C1 (BioGRID) [PMID 31182584]; PHLDB3 (IntAct/BioGRID) [PMID 28514442, 33961781]; PIN1 (IntAct/BioGRID) [PMID 25416956, 32296183]; PPFIA1 (BioGRID) [PMID 34187934].
CNKSR1 interacts with PPFIA3 (BioGRID) [PMID 34187934]; PPP1R14C (BioGRID) [PMID 34187934]; PPP1R8 (BioGRID) [PMID 34187934]; PTPN18 (BioGRID) [PMID 34187934]; PTPN6 (BioGRID) [PMID 34187934]; PTPRH (BioGRID) [PMID 34187934]; PTPRJ (BioGRID) [PMID 34187934]; PTPRM (BioGRID) [PMID 34187934]; PTPRR (BioGRID) [PMID 34187934]; RAF1 (BioGRID/HPRD) [PMID 15075335]; RALGDS (BioGRID/HPRD) [PMID 14749388]; RASSF1 (BioGRID/HPRD) [PMID 15075335]; RHOA (BIND/IntAct/BioGRID/HPRD) [PMID 14749388, 15670823]; RHOB (BioGRID) [PMID 34187934]; RHOC (IntAct) [PMID 15670823]; RHOH (IntAct) [PMID 15670823]; RHPN1 (BIND/BioGRID/HPRD) [PMID 14749388]; SASH1 (BioGRID) [PMID 30480076]; SDC3 (BioGRID) [PMID 34187934]; SMAD4 (BIND/IntAct/BioGRID/HPRD) [PMID 15231748]; STK3 (BioGRID/HPRD) [PMID 15075335]; STK4 (BioGRID/HPRD) [PMID 15075335]; TCAF1 (IntAct/BioGRID) [PMID 32296183]; TRIM24 (IntAct/BioGRID) [PMID 28514442, 33961781]; TRIM33 (IntAct/BioGRID) [PMID 28514442].
CNKSR1 interacts with YWHAB (HPRD) [PMID 15324660]; ZDHHC17 (IntAct/BioGRID) [PMID 24705354]; ZGPAT (IntAct/BioGRID) [PMID 32296183].
CNKSR1 is in a complex with BRAF (CORUM) [PMID 15845549]; RAF1 (CORUM) [PMID 15845549]; SRC (CORUM) [PMID 15845549].